Organism: Mus musculus
Source: miEAA, miRTarBase mature

microRNAs (1):
- mmu-miR-7b-5p

microRNA set: Bfar
